Transcription factor: POU3F4 (POU class 3 homeobox 4)
Species: Homo sapiens
Database: ChEA3 tissue library, pancreas
Content: genes co-expressed with the factor in samples of this tissue

Co-expressed genes (300):
CRB2 POU3F2 NEUROD4 VANGL2 GSX2 HES5 UNCX POU3F3 SOX1 SEMA5B SOX3 NCAN DPYSL5 PAX3 CELSR2 DBX1 SLC6A5 HOXD4 HOXD3 RFX4 CAMKV SALL1 FAM181A LRRC4B MSI1
NEFL CNTN2 TUBB2B IGDCC3 CDKN1C RCOR2 MPPED1 SDK2 AC009336.19 GPR50 WSB1 LLGL1 MEGF10 BRSK1 FGFBP3 NHLH1 PCDH19 FAM171A2 GFRA3 DCX FAM131B PHF21B HOXD1 NEUROG1 GFRA1
ZMYM3 C2CD4C CNTFR SP8 SOX11 STMN4 LBX1 GPC2 SOX2 RPRM CECR2 MARCKS MEX3B NDNF LRCH2 TFAP2B RP11-216N14.5 OR5M3 SPSB4 SCRT2 PTPRS NRXN3 RP11-325K19.6 ARID3A IGDCC4
RP11-815I9.3 AUTS2 ELFN1 TLX3 SLIT1 CARTPT TMEM178A CADM3 GREB1 HES6 FIGNL2 ADGRB2 KCNH8 LRRN1 RP11-344E13.1 NINL CRABP1 IGF2 TTYH1 SBK1 CBARP MYCN RHBDL3 FNDC5 ACVR2B
PBXIP1 NHLH2 KCNT2 AC138647.1 PPP2R3B PLD3 BCAM BTG2 HIC2 CXXC4 CASKIN1 EFS GTF2IP1 NELL2 NRARP IRF2BPL TMEM190 WDR86 OTP PNMA3 LHX5 CPZ MAGED4 SLITRK2 COL4A5
NPW KDM6B GALNT16 EMID1 PTCH1 PRKAB2 HOXC4 P2RX3 DCC HOXA4 DLL1 SOX21 PROC FTCD ZIC1 MYCL GPM6B AC104131.1 LCN9 SERPINF2 HS3ST4 BHLHE23 BRSK2 PURG MAGED4B
KLHDC8B CADM4 SETD5 IER2 DOT1L PTPRD ARK2C LMX1B HS6ST2 KCNH6 C2orf69P3 CTNND2 NES PPP6R2P1 JPH3 F7 SMIM10L2A EGR1 ELAVL2 FREM2 RP11-433A19.2 FAR2P1 KLHL13 ACSS3 ROBO3
IFT140 PPP1R2P4 IGFBP2 RP5-961K14.1 CSN1S1 LHFPL1 VTN RP11-179G8.1 CCDC8 AFDN MEIS3 ADAMTS7 VWCE DENND2A PLPPR3 NLGN4X GTF2I ARX RAD1P2 GPC4 HES4 PCDHB5 PTPRZ1 APOA1 TMEFF1
NACAD RBM46 FOXA1 MVB12B RP4-669L17.8 GOLGA2P10 KDM5B PCDHGB4 RP11-364B14.3 PLEKHG4B EFNB3 LIN7A FOXB1 NLGN2 IGF2BP1 NIPSNAP1 CCDC136 FAR2P4 VPS37D DPP10 RNF44 WNT6 IGLON5 PBX2 SSC4D
GATA4 SHD DPY19L3 PCDHB2 YPEL4 SMTNL2 ZNF764 GAL3ST3 APC2 PRKCG MID1IP1 CRACD GTF2IP4 MOXD1 HIF3A B4GALNT4 FZD2 KLF2P1 NYNRIN ARID3B EBF4 SMIM10L2B PRR5-ARHGAP8 MEX3A FGD1
RP11-656G20.1 HNRNPA0 FGF11 ZFTA CAMSAP3 SHROOM2 BOC P3H1 PLCL1 ADGRL3 TF MAF PPP1R3B TBC1D26 TP53INP1 SEMA6C WNK2 ELAPOR2 TRIM24 GUCA1A NPAS4 PCDHGA11 APOC3 SEZ6L CPXM1
TMEM47 TYRO3 NEUROG2 GAREM2 PCDHA10 FAM181B HES1 GPR173 PRDM13 ITIH1 PLCG1 HOXB1 TLCD4 QPRT DNMT3A CRISPLD1 NR2F6 AC096582.8 LY6H HOXC5 HEPH AMOT SALL2 TTLL10 SERPINA11
